# Entorhinal area, lateral part, layer 5

Organism: Mus musculus (genes given as human orthologs)
Source: Harmonizome dataset Allen Brain Atlas Adult Mouse Brain Tissue Gene Expression Profiles
Set type: tissue
Association: gene-tissue associations by differential expression of gene across tissues
Measurement: gene expression by in situ hybridization

High expression (1020):
URI1, NUDT14, CD40, RSF1, NPM2, TFDP1, TBCCD1, CBY3, HSH2D, DDX51, TMEM247, BIRC2, PRPF39, RXFP1, ROS1, SKIC8, MYCT1, EFL1, TRARG1, WASHC3, PARD3B, VPS26A, ANKEF1, CPPED1, MSC,
PGAM5, USP13, MAPK7, DDX10, ASGR1, CNRIP1, CDCA2, AFDN, PURB, MEP1B, UIMC1, CTSG, BNIP1, CCDC148, BIRC7, HNRNPUL2, CNPY3, ALDOA, ANKRD26, CD40LG, PIM2, BMAL2, CTDP1, MACO1, LUZP2,
DDX54, LACC1, MDFIC, GPKOW, ADAM7, PODNL1, TAF9, SRARP, NPPC, CRK, TRIM38, ECD, RNFT2, PTEN, MSTN, PXDN, UBE2Q1, CXXC4, CNEP1R1, STX11, FKRP, PTGES3L, EPHA3, MAPK14, MTA1,
LRFN4, A1CF, BBIP1, TRPM8, C1orf116, NOTUM, LACTB, RADX, TOGARAM2, PIK3AP1, SAMD4B, ZNF236, GMPR2, CDH2, PCLAF, CEP95, RCVRN, UBIAD1, CAPN15, SENP8, CCDC39, MINDY4, IRF2BP1, LYAR, HSPA1L,
LCLAT1, SUGCT, ANXA7, RXRB, WARS2, DDHD2, GARIN5A, TVP23B, NDEL1, FCMR, FOXN2, MAPK8, COBLL1, C8orf34, CTPS2, PRR23A, AFG3L2, LRRC2, TXNDC15, MEN1, TBL1X, RBCK1, ZBTB10, SYP, LRWD1,
ERICH3, MINDY2, PTCRA, BNIP3L, EHHADH, MYO9B, UBN1, DSC1, UTP14A, GPR61, PPP1R15B, ATP5IF1, LYSMD4, AMZ2, SRP14, CAMK1, SNX5, TEX38, SERPINI1, USP7, LETM2, SP7, KLHL42, CD207, UBL4B,
ACP3, JAZF1, ATP10A, ZNF366, SLC17A4, PRLHR, LRRIQ1, FETUB, RPS19BP1, FAM149B1, GMIP, CCN3, LLGL2, AKIRIN1, RNF181, JAG2, SLC52A2, SLC4A10, FAM124A, DHDH, RPL3L, DPM2, LIMA1, TNNT3, SERPINB4,
HOXC13, ARB2A, OCRL, KCTD14, ORC4, SBDS, HIC1, VIPR1, MMADHC, SLC9A4, LRRN4, ZHX3, GORASP1, ATP6V0D2, SIGLEC10, VSIG8, SLC27A5, AVPR2, ZNF648, SLC30A4, TRIM56, XKR5, PTPRG, ARHGEF28, LYPLA2,
PCK2, C6orf141, CIT, PTRH2, KIF2A, AMBRA1, GLOD4, SMO, GPR21, OGA, APBB1IP, CD300LB, DCBLD2, DIMT1, ENTREP2, FKBP14, DNAAF6, ZNF428, KRI1, GNA12, CYP8B1, IFT22, GSTK1, FTSJ3, CTRB2,
FOXF2, ERCC4, KIF2B, NTRK3, IHH, FANCG, CHRD, CD44, BCDIN3D, PTPN6, BTAF1, DCAF5, ARL11, R3HCC1L, BRI3, CCDC182, CFAP53, FERD3L, KRT82, PRSS38, FBXO21, CCDC191, APEX1, ATP5F1D, STRA8,
BEND7, ARF1, ITIH1, MCEMP1, PCIF1, STOM, FEM1A, DUSP4, FKBP2, APH1A, GIMAP4, ZC3H12A, MYL6, PHF1, MAP10, ZNF319, ZC3H11A, SPRED3, DZIP3, WWTR1, OSGIN2, CPT1C, TIMM8B, IL27, PTH2R,
TRPS1, FSTL3, CCDC174, GSTM2, ARFIP2, PHYHIPL, ANAPC7, SNX10, OTOA, TTLL1, NUCKS1, LHFPL1, FHIP1B, KIF27, HORMAD2, MTR, TOPORS, ARTN, CENPH, NOL10, ZNF281, RBFA, MZB1, ELP6, YME1L1,
COL7A1, LILRB3, POC1A, C1QTNF9B, INIP, CHEK1, C5, LNX2, PDE4A, PCCB, ARFGAP3, FBXL6, PXMP2, YIPF3, CASP3, APOM, FBF1, TCEAL5, RBM14, GABPB2, MAP3K12, ARSB, DR1, FH, DDX42,
PKN1, CRACR2A, CDC25B, TSPAN13, KLHDC2, GTF3C1, NEIL3, CDK5RAP3, TMEM121B, PODN, QRFPR, CCDC73, MOB1A, DUSP26, AOC3, ZC3H18, EEIG1, MLEC, CFAP52, MPV17, CLDN9, PDE11A, CREB3L4, ZNF446, ROM1,
DNAH5, ZNF280B, AGER, PTPRK, SYNGR1, ZBTB40, ASTL, GIMAP8, TGFBRAP1, ZNF395, OSBPL10, RGS3, REXO2, CNNM3, ODAPH, TRPC5, C1orf115, LMBRD2, GCC2, SPMIP8, CSNK1D, EXOSC6, PRKAA2, CLDN6, SPTY2D1,
YPEL1, CHEK2, FAM76A, ATG12, ROGDI, SLC39A1, SLC3A2, FIMP1, LIG4, HIPK4, FFAR2, TMEM170A, DSC3, BCL9, SH3BP1, OLA1, PURG, TLE4, TBC1D7, L3MBTL3, FLVCR1, RNF130, DLGAP1, DCAF12, RAB19,
AASDH, ARID4B, MYH3, NIBAN1, DYNLL1, GARIN1B, HEXA, TOX4, ASTN1, SLC10A7, SLC34A2, ECI1, TEX26, LRRC32, TMEM138, METRNL, PRDM10, CEP152, PIH1D1, MRPL55, IP6K3, LDAF1, TERT, ZNF502, MICU2,
ENTR1, PDZD11, TBC1D12, USP1, ZDHHC21, XAB2, PCNX4, SLC35D3, CLINT1, HERC4, NR4A2, NOX3, BMP3, CD68, EFCAB6, MED20, MPG, ZSWIM8, EPB41L1, PPP2CA, SCN2A, ACOT1, ADGRA1, MED24, ITPRID1,
CMKLR1, PTX3, SEC16A, IRX6, SRMS, SPOUT1, SH3GL2, RBPJL, KIF20A, TFPT, TSPYL5, WNT9A, RSPH6A, HOXB3, PEX11A, ELF2, ADGRG2, RHOJ, HM13, IFT38, SPSB3, WWC2, YKT6, SEC14L2, TMEM44,
CHCHD6, NEURL1B, CLK2, CCDC169, LHX2, VAMP4, EPHA5, UBR7, TMEM38A, CBX3, SSB, DDOST, PSPH, WRAP53, SMIM24, COA5, NOAZFP, LOC100130301, FGF2, ZNF879, TSPAN32, RAI14, BCL2L11, CYP4A22, SI,
C1orf210, FMO4, MAN2B1, USP53, SERPINA7, USH1C, RCBTB1, RNF25, NUAK1, ATP5MK, WARS1, ZBTB26, RIBC2, OGFOD1, C17orf58, MFSD2B, CPSF4, BCL2L2, IQCC, RRAS, UBE2D3, HPRT1, RIPOR2, SYN2, RHBDF1,
TFDP2, RAB28, BHLHE23, ARV1, SOX6, MALSU1, SREBF2, SLC19A3, PSMA5, NFATC4, TAMM41, STK40, SLC34A3, WDR13, ENY2, IL13, SVOPL, ACVR1B, GID8, RBM39, GALNT2, CHMP1A, HAUS2, FSD2, SLC25A14,
PLPBP, TBX20, EFR3A, CD19, ACTR1B, HOXD8, KCNG1, ROCK1, HHIPL2, CKAP2, ZC3H7B, TCTN3, ANKRD12, TTYH3, ETS1, CALHM4, DSN1, SLC9A2, SLC25A44, MPL, OFD1, ABHD16A, ZFP92, MAMSTR, MMRN2,
TRIM24, ZNF697, CCN2, API5, SOBP, HSPB6, ACVR2A, TARM1, TUSC1, UNCX, ZC3H14, HOOK2, ENDOV, USP10, DENND4A, NMUR2, G3BP2, SRBD1, CGGBP1, KPNA6, ANGPT1, MRPL40, CLHC1, SMAGP, DHRS4,
ENSA, PRSS22, FAM53C, RAB43, ADORA1, ZNF397, ILF2, OAZ3, OTUB2, HOXC11, ALG10, GNPTAB, SCEL, GAPDHS, PRELID2, CTNND2, ATP5MF-PTCD1, LOC101928220, PARP3, XPOT, RPL7L1, SPINK5, UCHL5, SAMD7, MED10,
RASEF, ZNF583, XKR4, OSBP, EDAR, FAM120A, PCDHB14, NTSR1, CAV2, PLCH1, ZNF593, SNCB, FBXL18, DBT, SERTM1, MTFP1, GRM2, FBXO41, GLIS1, EPB42, CENPT, TTC21B, RCOR1, GHDC, CALML5,
MYBPC1, BAG5, MTBP, LCN12, PRICKLE3, INPP5D, GPR143, SLC30A1, DNASE2B, SLC51B, CYRIB, ALG3, RAPGEF4, AQR, CDC50A, PGM2, STARD7, SLC8A1, MDC1, FERRY3, PPP4R3B, JMJD4, SCYL3, FBXW5, SRM,
RABL3, TFAM, IFT56, OR4C45, AIPL1, NSMCE4A, TBC1D19, NCALD, ATAD1, PNLIPRP1, RASAL1, SSH1, ZC3H4, TIMM21, GRIK3, RPL22, POLD4, DIO3, LPCAT3, DGLUCY, ANKZF1, MARCHF4, FOXN4, MAF1, TRIM44,
FAT1, CBLN4, ANKRD42, EFHB, ENDOU, S100A9, HS6ST1, SPATA2L, CYP1A1, FDXR, SPRY4, BRPF3, LRRC66, UQCC4, ATG10, C2CD4C, GATB, TECPR2, CABIN1, RP9, DZIP1L, ZNF282, MED17, SKIC3, CALN1,
PIBF1, KANSL1L, CCL5, PTGIS, SH3TC2, GPR174, COX6B2, B3GAT1, RAC1, PLAAT5, SLC75A1, BYSL, EXTL1, PRRC2B, DNAJA1, GPD2, FKBP8, TMA7, ADNP2, BRD9, C16orf90, PCF11, EPS8L3, RIOX2, TBCD,
ZNF790, PLXND1, ECSCR, SLC27A3, EIF2B2, MAP2K4, HOXA7, LIPN, NKAP, TFE3, EXD2, FGR, GOLM2, CLIC5, ADCK2, BOP1, MCM7, MEA1, CFAP58, SUCNR1, AK9, FBXL21P, TICAM2, G6PC2, POLR3C,
XPC, BRD7, DPCD, PTP4A1, C19orf67, MRPL57, CCDC54, TUB, CRIM1, ATP2B4, LARP1, PACS1, BMP5, ZNF512B, HSD3B2, STXBP5, SMARCE1, YPEL3, ADCY8, SNX30, GDAP1L1, YJU2, MYLK4, ANKS3, ANKRD44,
RNF224, STMN2, MYOG, CHURC1, SP6, RTL4, KIF15, ZNF226, RAB10, TBX3, DHPS, TRAPPC6B, SHTN1, ATG4C, HK1, TAF7L, TAS1R1, SLC44A2, EIF2AK4, PLXDC2, POLA2, NSUN5, CDK5R2, TWSG1, CACTIN,
RTN3, TNRC6C, PGM5, FYB2, COL23A1, DCN, XKR7, KPNA3, SLC35G6, TRPV6, RAB4B, LAMTOR1, ZP1, MSL2, STAMBP, UTP18, NLE1, CLRN3, TMEM154, ZNF146, WDR18, TEX10, HTRA4, FBXO45, PDE1A,
FNDC3A, FDFT1, CYB561, SRPX, KRT24, INSIG2, HSPBP1, SRPK1, CITED2, TMUB2, ARHGEF5, GRPR, TRIM33, SCN11A, ZNF3, DMC1, VMA22, LGI1, ATP13A3, STAT3, PYGO2, MAN1B1, ZDHHC1, C4orf33, ZBTB46,
CRACR2B, GNB1, RSRC1, THRA, NECAB1, SLC35A1, ANKRD46, XPO7, BACH2, LARS2, IL2RG, UBXN2B, MYO3B, ZNF777, AK5, SH2D1B, NFU1, NAF1, CABLES1, DNTTIP2, TAX1BP3, PEX11G, IBTK, TBC1D24, TIMM44,
CDH20, TBL1XR1, HP1BP3, DIS3L2, MED16, CACNG1, GOPC, NPAS2, DPY30, ARHGDIA, PPP1R3B, EXPH5, ENOPH1, PSMB5, CCNG1, TOPBP1, VRK1, TMED9, CCDC57, EPHB4, SFRP4, POMT1, AIRIM, LTF, PRELID3B,
CCNT1, CCDC22, E2F3, ZKSCAN8, PRADC1, PDK1, NCBP1, AADAC, PDCD10, SLITRK1, MEGF8, PADI6, ELAVL1, C1orf74, C16orf96, CELF4, FZD3, PSMD7, STRC, TMEM217, RBM15B, C1QBP, RBFOX2, DAB2IP, GTPBP1,
PSMD2, PRX, POMK, KRT28, MACC1, LYPD8, EEF1AKMT1, PSMD3, CD1D, MXD4, CD4, EED, HEXIM2, PFKFB4, WFIKKN1, TMEM131, FNDC10, ESYT2, CSNK1G3, TMEM132A, NTAN1, INHBE, POLK, UTS2R, CSTF3,
ASF1B, CNIH4, PARM1, PALM2AKAP2, CIB4, CNBD2, RARG, C1QTNF4, COX17, LRRTM1, GABRA5, SHISA7, HARBI1, COQ8A, RUVBL1, GZF1, L2HGDH, CFAP57, OTUD7B, SLC17A5, BIN3, PPP6C, TWIST2, ERP27, SEC22A,
RTF1, TCOF1, CSRNP2, ERICH6, SMPD3, CSN3, MPP2, EMC2, TRAPPC1, RPN1, C5orf52, PCDHGB1, MRPS31, NAT9, AUNIP, SEC14L3, RTN1, CREM, RNF217, CABCOCO1

Low expression (574):
GRM6, RERG, ZC4H2, FCHSD1, PSTPIP2, AHR, KLK10, DDX19B, GALE, LZIC, FOXD4, NINJ2, ISL1, COL1A1, PLP2, CKAP2L, CLIC4, PHB2, POLL, JAM2, ARRDC5, MNS1, THEM5, MYRF, CSDC2,
IGF2BP1, PEX3, RTL3, MARCHF3, NOP10, MARCHF8, HAPLN2, KIF17, PLD5, SERINC5, FBXO28, DLAT, SLC5A9, CCNDBP1, PTAR1, UCK2, RBL2, RASL11A, TMEM234, SUFU, CD82, SCG2, MSI1, CD248, PCBD1,
DDX52, HOXB4, DHRS13, FXYD4, FOXA2, C11orf65, CHD7, ADGRE5, TOMM20, VMP1, C14orf119, DNMT3B, MAP6D1, NOXA1, LINGO4, CEACAM19, RECQL5, NT5C3A, SLC39A13, FHIP2A, TMCO1, AP2A1, PRDX5, ABHD4, PDCD1,
STON2, ITGB1, ALDH1L1, FLT1, COA8, OR10C1, IL40, PHACTR3, TIMM22, CPSF1, AUH, ARL9, TXNIP, TNS2, ANXA1, MRPS21, KRTDAP, DHDDS, SALL4, AHCY, LOXL4, TMEM184B, HOXB2, EXOC3L2, MBNL2,
FIBP, PTX4, SLC25A13, SCRN2, DDR1, TNFSF18, TCIRG1, RAB13, LIN7C, SEC24C, MROH7, TRNT1, DCLRE1B, KCNE3, UBE2Z, PDGFRB, GPX1, ALDH1A2, RAB21, PIK3CA, SH3D19, SCRT2, SRD5A2, MYO10, MRPL4,
CCL11, PAX2, RHOC, ACYP2, UCK1, ATRAID, PKNOX1, CRAMP1, OR1B1, HAUS1, PTTG1IP, RPS26, NDE1, CAB39, HELB, TRPT1, DYNLT2B, ITK, OR13G1, RTL8C, DENND2B, THAP2, RNASEH2C, NEFL, VWF,
TRIAP1, FABP4, GOLPH3L, RASSF8, VIM, WDFY4, SFR1, PLA2G2E, ATP1B3, UCKL1, MCMDC2, FKBP9, PPP4R1, ZNF276, KMT5A, TRIM50, PLEKHG6, SLC9A8, RAD9A, EPAS1, TSLIG3B, TRIM31, RARRES2, NXPE4, ZNF775,
SVIL, OR51T1, CMA1, ZNF579, CHD4, CD93, NOG, EIF4G1, DNM2, SPATA20, PLIN4, RPE65, SPATA3, NUDT4, ATP1A4, DDX17, RAB3IL1, ANTKMT, LONP2, H1-8, LINGO3, GPHA2, ZIC3, DNAJC5B, DSP,
HDAC8, ELOVL4, PNMA3, SLC6A2, RP1, ODF4, PIDD1, GOLGB1, PSMB6, MTRES1, HADHB, OR6S1, IDH2, SPAG7, IGDCC3, ATP23, SETD7, HCN3, ADGB, BBC3, SPTSSA, SLC35E1, PKD1L2, KLHL32, MRPS15,
GSTZ1, GMNN, SLC39A2, RRM2B, ATPSCKMT, OASL, PPP2R5B, BPNT2, SYNGR4, ARHGAP36, RPN2, MBTD1, ZSCAN12, ALDH9A1, GSX1, TEDDM1, GPAT3, CLDN12, EPN3, WBP1, NIPBL, ITM2A, ZNF205, MYO1D, LTBP3,
SMG9, PIAS2, ING1, PCGF2, ORMDL1, UTF1, RAB31, SORBS3, FRYL, MAPK6, TRIM63, REG3A, DNAL4, FGF8, GLI1, MUM1, SMC6, ANKRD23, PSMG2, LSAMP, LRRN2, PSEN1, NRIP2, DYNLT1, PLEKHN1,
BCAN, ADAM11, UBXN7, SELENOT, TNFSF14, MSANTD3, GBE1, SCAMP1, SNAPC4, DCSTAMP, APOLD1, TMX3, RNF8, FOXJ1, TMEM45A, CRNKL1, PHOX2A, PRPSAP2, APOF, LRRC20, SNX14, SGO2, CDH5, H3C8, KIZ,
RPL14, SMIM14, HDAC5, BRD10, TXNDC9, FAM3B, TTC16, IMPG2, ZFHX3, UFC1, ERAS, TIFAB, OR1L6, TSPAN17, TLE3, REX1BD, GLRA1, INPP5A, ATG2B, TRIM14, CEP20, REC8, GNG7, PBXIP1, SMARCAL1,
RMP64, NIPA2, PCOLCE2, RND2, UPF1, MRGPRG, VWCE, PRDM11, HADH, TARBP2, FAM169A, SSRP1, CLEC14A, CASQ2, SLC25A25, ZNF507, LCOR, SLC38A10, ABCC10, TXLNG, SLC27A4, BEAN1, RAB8A, CFH, NPC2,
NOVA1, CRBN, SIGLEC8, SPATA33, CENPM, SNED1, ARHGAP35, TMEM39A, FASTKD3, THOC3, KLF2, PTGDS, RNF216, ADGRF5, ITIH5, CYP2S1, MXD3, HOXA5, RBM5, ANKDD1B, SNX3, MRPS5, HYAL4, REG1B, SGMS1,
LPIN1, SNRPN, COLEC12, DNM1L, RNF113A, PAQR7, GPAT2, MEI4, BCL2L1, IMPDH1, CHRNE, POP7, PPP2R1A, PIK3CG, TSR2, HTT, LAMP2, RC3H1, CHCHD3, TRPM7, NOL12, ARHGEF1, KLK6, ZNF687, BMP6,
FBXO3, RSL1D1, OR2AG1, CYP2J2, ARHGAP12, TTC39A, CCDC177, ZNF275, MAPKAPK2, CSRP2, MOBP, CACNA1C, MPST, RGS7, CCDC82, GEM, GLP1R, TRMU, GCLC, H2BC4, DDX47, CELSR3, COL6A2, DSE, RGS5,
FEZ1, CAPZB, SYCP2, SERPIND1, PLEKHA8, CYP4F8, DIPK2A, ADAM20, ITGB5, OR6F1, TROAP, PLCD4, FSIP2, SLC7A10, KLRD1, RIT1, TELO2, LPCAT2, INTS9, RMI1, DCST1, FRS2, HACL1, TEX11, TMEM185B,
SLC34A1, COPA, PDE7B, SLC9A5, PLCE1, GPR37L1, MIER2, TMEM41B, MYH4, SEMA5B, DERL3, CLDN5, SLC25A12, TULP3, BICRA, TIMM29, TTC27, NPAS4, CENPF, CERS4, ESCO2, NUP58, ZNF251, ITIH2, GJB1,
CCNO, SMARCD2, AFF4, PCYT1A, ITGAD, ITGA2, MYH10, OR1I1, RSPO1, TSPAN7, OR51S1, TMPRSS11A, MARK4, CEP162, USHBP1, MICALL2, METTL14, GBP2, PHF7, TPCN2, ARHGEF12, WNK1, ERMP1, LPO, MSX2,
ZCCHC24, INO80C, CSRP1, OLIG1, PIGS, TCF7L1, SCNM1, PARP4, XPR1, ORAI3, MOGS, ADD1, GIGYF2, ARL3, DYNC1H1, SLC26A3, DLL1, IER3IP1, ENPP2, NTN4, ZBTB5, TMEM61, USP4, NUP93, GARS1,
PSAT1, ADCYAP1, ALX1, SLC1A7, ACTBL2, NBAS, GZMH, ANGPT4, TNFSF13B, UBXN10, NDUFAB1, CYP27A1, HIF3A, GNB3, CLEC5A, TTYH2, ACBD3, UBAP2, MDGA1, PCSK6, KANK1, ATP1A2, WASF1, SUN2, PRUNE2,
PIGP, MAVS, MED28, MRPS9, KCNJ10, DRAXIN, FRS3, RCAN2, NSDHL, PCGF5, TDRD7, MAP3K8, MMS19, PRICKLE2, TMBIM1, ARHGEF40, IL36B, C11orf52, SPESP1, IL17A, RANBP6, E2F6, PDHB, PDYN
